UTP18 (Homo sapiens): relations recorded in curated interaction databases

UTP18 interacts with ACE2 (BioGRID) [PMID 36057605]; ARHGAP24 (BioGRID) [PMID 36168627]; ARL8B (BioGRID) [PMID 35844135]; ASH2L (IntAct) [PMID 15199122]; ATG16L1 (BioGRID) [PMID 30196744]; BIRC3 (BioGRID) [PMID 30948266]; BRD7 (BioGRID) [PMID 30940648]; BTF3 (BioGRID) [PMID 33644029]; C9orf78 (BioGRID) [PMID 35241646]; CCNF (BioGRID) [PMID 33729478]; CCT2 (BioGRID) [PMID 33961781]; CCT3 (IntAct/BioGRID) [PMID 28514442]; CCT5 (BioGRID) [PMID 33961781]; CCT7 (IntAct/BioGRID) [PMID 28514442, 33961781]; CDKL2 (IntAct/BioGRID) [PMID 32707033]; CFTR (IntAct) [PMID 36012204]; CHCHD1 (BioGRID) [PMID 32877691]; CHD4 (BioGRID) [PMID 28977666]; CIT (BioGRID) [PMID 31586073]; CSNK2A1 (IntAct/BioGRID) [PMID 22113938]; DDRGK1 (BioGRID) [PMID 32807901]; DERL1 (BioGRID) [PMID 34079125]; DNAJB6 (BioGRID) [PMID 33957083]; DNAJC9 (BioGRID) [PMID 33957083]; EHHADH (BioGRID) [PMID 33961781].
UTP18 interacts with EIF3E (IntAct/BioGRID) [PMID 26496610]; EP300 (BioGRID) [PMID 33742100]; EPHA1 (IntAct/BioGRID) [PMID 35384245]; ERBB2 (IntAct/BioGRID) [PMID 25640309]; ESR2 (BioGRID) [PMID 29509190]; EXOSC4 (BioGRID) [PMID 33961781]; FBL (IntAct/BioGRID) [PMID 26186194, 29568061]; FGFBP1 (BioGRID) [PMID 33961781]; FOXA1 (BioGRID) [PMID 27926873]; G3BP1 (IntAct/BioGRID) [PMID 19615732]; GOLGA7 (BioGRID) [PMID 33961781]; GRSF1 (BioGRID) [PMID 29395067, 32877691]; H1-4 (BioGRID) [PMID 33961781]; H1-5 (IntAct/BioGRID) [PMID 30021884]; H2AC11 (BioGRID) [PMID 33961781]; H2AC13 (BioGRID) [PMID 33961781]; H2AC15 (BioGRID) [PMID 33961781]; H2AC16 (BioGRID) [PMID 33961781]; H2AC17 (BioGRID) [PMID 33961781]; H4C1 (BioGRID) [PMID 30804502]; H4C11 (BioGRID) [PMID 30804502]; H4C12 (BioGRID) [PMID 30804502]; H4C13 (BioGRID) [PMID 30804502]; H4C14 (BioGRID) [PMID 30804502]; H4C15 (BioGRID) [PMID 30804502].
UTP18 interacts with H4C16 (BioGRID) [PMID 30804502]; H4C2 (BioGRID) [PMID 30804502]; H4C3 (BioGRID) [PMID 30804502]; H4C4 (BioGRID) [PMID 30804502]; H4C5 (BioGRID) [PMID 30804502]; H4C6 (BioGRID) [PMID 30804502]; H4C8 (BioGRID) [PMID 30804502]; H4C9 (BioGRID) [PMID 30804502]; HAVCR2 (IntAct/BioGRID) [PMID 28514442]; HCFC2 (IntAct) [PMID 15199122]; HDAC11 (IntAct/BioGRID) [PMID 23752268]; HNF1A (BIND) [PMID 14988562]; HNF4A (BIND) [PMID 14988562]; HNRNPU (IntAct/BioGRID) [PMID 26496610]; HSPA8 (BioGRID) [PMID 32687490]; IFI16 (BioGRID) [PMID 25693804, 31665637]; KIF14 (BioGRID) [PMID 31586073]; KIF23 (BioGRID) [PMID 31586073]; KLHL20 (BioGRID) [PMID 33961781]; KMT2A (IntAct) [PMID 15199122]; LINC02910 (BioGRID) [PMID 33961781]; LINC02912 (BioGRID) [PMID 33961781]; LOXL4 (BioGRID) [PMID 33961781]; MAGEA9 (BioGRID) [PMID 33961781]; MAGEA9B (BioGRID) [PMID 33961781].
UTP18 interacts with MAGEB2 (BioGRID) [PMID 33961781]; MAP3K14 (IntAct/BioGRID) [PMID 32707033]; MARK2 (IntAct/BioGRID) [PMID 19615732]; MCM7 (IntAct) [PMID 23764002]; MEN1 (IntAct) [PMID 15199122]; MKI67 (IntAct/BioGRID) [PMID 26949251]; MNDA (IntAct/BioGRID) [PMID 25665578]; MPHOSPH10 (BioGRID) [PMID 26344197]; MPHOSPH6 (BioGRID) [PMID 33961781]; MYC (BioGRID) [PMID 29467282, 36424410]; MYCN (BioGRID) [PMID 35013218]; NIFK (BioGRID) [PMID 26186194]; NLRP7 (BioGRID) [PMID 33838681]; NOP56 (BioGRID) [PMID 26344197]; NPM1 (BioGRID) [PMID 33961781]; NR2C2 (BioGRID) [PMID 30463901]; OASL (IntAct/BioGRID) [PMID 30833792]; OGT (BioGRID) [PMID 32994395]; PARP1 (BioGRID) [PMID 34079125]; PDGFRA (IntAct/BioGRID) [PMID 35384245]; PLEKHA4 (BioGRID) [PMID 31091453]; POLR1G (BioGRID) [PMID 34079125]; PRC1 (BioGRID) [PMID 31586073]; PRKN (BioGRID) [PMID 35256949, 35509820]; PSENEN (BioGRID) [PMID 33961781].
UTP18 interacts with PTK2 (IntAct/BioGRID) [PMID 32707033]; PWP2 (IntAct/BioGRID) [PMID 30021884, 33961781]; RAF1 (IntAct) [PMID 37045861]; RARA (BioGRID) [PMID 33961781]; RBBP5 (IntAct) [PMID 15199122]; RBM19 (BioGRID) [PMID 26344197]; RBM4B (BioGRID) [PMID 26186194, 33961781]; RC3H1 (BioGRID) [PMID 30209976]; RHOA (BioGRID) [PMID 31871319]; RHOC (BioGRID) [PMID 31871319]; RHOF (BioGRID) [PMID 31871319]; RHOJ (BioGRID) [PMID 31871319]; RIGI (BioGRID) [PMID 32513696]; RND3 (BioGRID) [PMID 31871319]; RNF181 (BioGRID) [PMID 29511261]; RNF2 (BioGRID) [PMID 24457600]; RNF4 (BioGRID) [PMID 29180619]; RPL13 (BioGRID) [PMID 33961781]; RPL3 (BioGRID) [PMID 33961781]; RPL31 (BioGRID) [PMID 34079125]; RPL7A (BioGRID) [PMID 33961781]; RPS6 (BioGRID) [PMID 34079125]; RPS6KA3 (BioGRID) [PMID 31678930]; RRP1B (IntAct) [PMID 20926688]; RRP9 (BioGRID) [PMID 33961781].
UTP18 interacts with RTN1 (BioGRID) [PMID 33961781]; SIRT7 (BioGRID) [PMID 22586326]; SNRPB2 (BioGRID) [PMID 30021884]; SOX2 (BioGRID) [PMID 34732716]; SPCS1 (BioGRID) [PMID 33961781]; SRSF1 (BioGRID) [PMID 33961781]; SRSF5 (BioGRID) [PMID 33961781]; SRSF6 (BioGRID) [PMID 33961781]; STAU1 (BioGRID) [PMID 29395067]; SURF6 (BioGRID) [PMID 33961781]; TCEAL7 (BioGRID) [PMID 33961781]; TECTB (BioGRID) [PMID 33961781]; TOMM20 (BioGRID) [PMID 33961781]; TRIM25 (BioGRID) [PMID 29117863]; TRIM67 (BioGRID) [PMID 36215168]; TUBA8 (BioGRID) [PMID 33961781]; UBL3 (BioGRID) [PMID 35411049]; USP36 (IntAct/BioGRID) [PMID 19615732]; UTP4 (BioGRID) [PMID 34079125]; VCAM1 (IntAct) [PMID 22623428]; WDR43 (BioGRID) [PMID 33961781]; WWP2 (BioGRID) [PMID 31048545]; XPO1 (BioGRID) [PMID 26673895]; XRN2 (BioGRID) [PMID 29395067]; ZBTB44 (BioGRID) [PMID 33961781].
UTP18 interacts with ZC3H10 (BioGRID) [PMID 33961781]; ZC3H18 (BioGRID) [PMID 29298432]; ZRANB1 (BioGRID) [PMID 35944360].
UTP18 is in a complex with PWP2 (IntAct) [PMID 14681455, 34516797, 35441050]; TBL3 (IntAct) [PMID 14681455, 34516797, 35441050]; UTP6 (IntAct) [PMID 14681455, 34516797, 35441050]; WDR3 (IntAct) [PMID 14681455, 34516797, 35441050]; WDR36 (IntAct) [PMID 14681455, 34516797, 35441050].